Factor: RARA (retinoic acid receptor alpha) (part 5 of 8)
Species: Homo sapiens
Database: GTRD 20.06
Method: at least one ChIP-seq meta-cluster of the factor in the promoter, -1000 to +100 bp from the transcription start site

Bound genes, continued:
GCKR, GCLC, GCLM, GCN1, GCNT1, GCNT2, GCNT3, GCOM1, GCSAM, GCSAML, GCSH, GDA, GDAP1, GDAP1L1, GDAP2, GDE1, GDF15, GDF5, GDF6, GDF7, GDF9, GDI1, GDI2, GDNF, GDPD1,
GDPD3, GDPD5, GDPGP1, GEM, GEMIN4, GEMIN5, GEMIN6, GEMIN7, GEMIN8, GEN1, GET1, GET3, GET4, GFAP, GFER, GFI1, GFI1B, GFM1, GFM2, GFOD1, GFOD2, GFOD3P, GFPT1, GFPT2, GFRA2,
GFRA3, GFUS, GGA1, GGA2, GGA3, GGACT, GGCT, GGCTP1, GGCX, GGH, GGN, GGNBP2, GGPS1, GGT1, GGT5, GGT6, GGT7, GGTA1, GHDC, GHET1, GHR, GHRL, GHRLOS, GHSR, GID4,
GID8, GIGYF1, GIGYF2, GIHCG, GIMAP1, GIMAP1-GIMAP5, GIMAP5, GIMAP6, GIMAP8, GIN1, GINM1, GINS1, GINS2, GINS3, GINS4, GIPC1, GIPC2, GIPR, GIRGL, GIT1, GIT2, GJA3, GJA4, GJB1, GJB2,
GJB6, GJC1, GJC3, GJD2, GJD2-DT, GK, GK5, GKAP1, GLA, GLB1, GLB1L, GLB1L3, GLCCI1, GLCE, GLDN, GLE1, GLG1, GLI1, GLI2, GLI3, GLI4, GLIPR1, GLIPR1L1, GLIPR1L2, GLIPR2,
GLIS1, GLIS2, GLIS2-AS1, GLIS3, GLMP, GLO1, GLOD4, GLP1R, GLRA1, GLRA2, GLRA3, GLRX, GLRX2, GLRX3, GLRX5, GLS, GLS2, GLT8D1, GLT8D2, GLTC1, GLTP, GLTPD2, GLUD1, GLUD1P2, GLUD1P3,
GLUL, GLYATL1, GLYATL1-AS1, GLYCTK, GLYR1, GM2A, GMCL1, GMDS, GMDS-DT, GMEB1, GMEB2, GMFB, GMFG, GMIP, GMNN, GMPPA, GMPPB, GMPR, GMPR2, GMPS, GNA11, GNA12, GNA13, GNA15, GNA15-DT,
GNAI1, GNAI2, GNAI3, GNAL, GNAO1, GNAO1-DT, GNAQ, GNAS, GNAS-AS1, GNAT2, GNAT3, GNAZ, GNB1, GNB1-DT, GNB1L, GNB2, GNB4, GNB5, GNE, GNG10, GNG11, GNG12-AS1, GNG2, GNG4, GNG5,
GNG7, GNGT2, GNL1, GNL2, GNL3, GNL3LP1, GNMT, GNPAT, GNPDA1, GNPDA2, GNPNAT1, GNPTAB, GNPTG, GNRHR2, GNS, GOLGA1, GOLGA2, GOLGA2P9, GOLGA3, GOLGA4, GOLGA5, GOLGA7, GOLGA7B, GOLGA7B-DT, GOLGA8A,
GOLGA8B, GOLGB1, GOLIM4, GOLM1, GOLM2, GOLPH3, GOLPH3L, GOLT1A, GOLT1B, GON4L, GON7, GOPC, GORAB, GORAB-AS1, GORASP1, GORASP2, GOSR1, GOSR2, GOT1, GOT1-DT, GOT2, GP6, GPA33, GPAA1, GPALPP1,
GPAM, GPANK1, GPAT3, GPAT4, GPATCH11, GPATCH2, GPATCH2L, GPATCH3, GPATCH4, GPATCH8, GPBAR1, GPBP1, GPBP1L1, GPC1, GPC2, GPC4, GPC5, GPC5-AS1, GPC6, GPCPD1, GPD1, GPD1L, GPD2, GPER1, GPHN,
GPHRA, GPHRB, GPI, GPKOW, GPLD1, GPM6A-AS1, GPN1, GPN2, GPN3, GPR107, GPR108, GPR12, GPR132, GPR137, GPR137B, GPR137C, GPR141, GPR143, GPR146, GPR155, GPR156, GPR157, GPR158, GPR160, GPR162,
GPR17, GPR176, GPR176-DT, GPR179, GPR18, GPR180, GPR19, GPR199P, GPR26, GPR3, GPR35, GPR37L1, GPR39, GPR55, GPR6, GPR61, GPR63, GPR68, GPR75, GPR75-ASB3, GPR78, GPR85, GPRC5A, GPRC5B, GPRC5C,
GPRIN1, GPRIN2, GPRIN3, GPS1, GPS2, GPS2P2, GPSM1, GPSM2, GPSM3, GPT, GPT2, GPX1, GPX2, GPX4, GRAMD1A, GRAMD1B, GRAMD1C, GRAMD2B, GRAMD4, GRAP2, GRASLND, GRB10, GRB14, GRB2, GRB7,
GREB1, GREB1L, GREM1, GREM1-AS1, GREM2, GREP1, GRHL1, GRHL2, GRHL2-DT, GRHL3, GRHPR, GRIA1, GRIA2, GRIA4, GRID1, GRIFIN, GRIK1, GRIK1-AS3, GRIK4, GRIK5, GRIN1, GRIN2B, GRIN2D, GRIN3A, GRINA,
GRIP1, GRIP2, GRIPAP1, GRK1, GRK2, GRK3, GRK3-AS1, GRK4, GRK5, GRK6, GRM1, GRM2, GRM4, GRM5, GRM6, GRM7, GRM8, GRN, GRP, GRPEL1, GRPEL2, GRSF1, GRTP1, GRWD1, GS1-24F4.2,
GSAP, GSC, GSDMA, GSDMB, GSDMD, GSE1, GSE1-AS1, GSEC, GSK3A, GSK3B, GSK3B-DT, GSKIP, GSN, GSN-AS1, GSPT1, GSR, GSS, GSTA4, GSTCD, GSTK1, GSTM2, GSTM3, GSTM4, GSTO1, GSTO2,
GSTP1, GSTZ1, GSX1, GSX2, GTF2A1, GTF2A1-AS1, GTF2A2, GTF2B, GTF2E1, GTF2E2, GTF2F1, GTF2F2, GTF2H1, GTF2H2C, GTF2H3, GTF2H4, GTF2H5, GTF2I, GTF2IP12, GTF2IP4, GTF2IRD1, GTF2IRD1P1, GTF2IRD2B, GTF3A, GTF3C1,
GTF3C2, GTF3C2-AS2, GTF3C3, GTF3C4, GTF3C5, GTF3C6, GTPBP1, GTPBP2, GTPBP3, GTPBP4, GTPBP6, GTPBP8, GTSE1, GTSE1-DT, GTSF1, GUCA1A, GUCA2A, GUCD1, GUCY1A2, GUCY2D, GUCY2GP, GUF1, GUK1, GUSB, GUSBP1,
GUSBP11, GUSBP2, GUSBP5, GVINP1, GVQW3, GXYLT1, GXYLT1P5, GXYLT2, GYG1, GYG2, GYPC, GYS1, GYS2, GZF1, GZMK, GZMM, H1-0, H1-10, H1-2, H1-3, H1-4, H1-9P, H2AC10P, H2AC11, H2AC12,
H2AC13, H2AC15, H2AC16, H2AC17, H2AC20, H2AC21, H2AC25, H2AC4, H2AC6, H2AC7, H2AX, H2AZ1, H2AZ2, H2AZ2-DT, H2BC10, H2BC11, H2BC12, H2BC13, H2BC15, H2BC17, H2BC20P, H2BC21, H2BC26, H2BC3, H2BC4,
H2BC5, H2BC6, H2BC7, H3-3A, H3-3B, H3C1, H3C10, H3C11, H3C12, H3C4, H3C5P, H3C6, H3C7, H3C9P, H3P1, H3P11, H3Y1, H4C1, H4C11, H4C13, H4C16, H4C2, H4C3, H4C4, H4C5,
H4C6, H4C8, H4C9, H6PD, HAAO, HABP4, HACD1, HACD2, HACD3, HACD4, HACE1, HACL1, HACL2, HADH, HADHA, HADHB, HAGH, HAGHL, HAGLR, HAL, HAMP, HAND2, HAND2-AS1, HAPLN1, HAPLN2,
HAPSTR1, HAR1B, HARBI1, HARS1, HARS2, HAS2, HAS2-AS1, HAS3, HASPIN, HAT1, HAUS1, HAUS2, HAUS3, HAUS4, HAUS5, HAUS5-DT, HAUS6, HAUS7, HAUS8, HAVCR1, HAVCR2, HAX1, HBEGF, HBP1, HBS1L,
HBZP1, HCAR1, HCCAT5, HCCS, HCCS-DT, HCFC1, HCFC1R1, HCFC2, HCG15, HCG18, HCG20, HCG25, HCG27, HCG4P8, HCG9, HCK, HCLS1, HCN2, HCN3, HCP5, HCST, HDAC1, HDAC10, HDAC11, HDAC11-AS1,
HDAC2, HDAC3, HDAC4, HDAC4-AS1, HDAC5, HDAC6, HDAC7, HDAC9, HDDC3, HDGF, HDGFL2, HDGFL3, HDHD2, HDHD3, HDHD5, HDHD5-AS1, HDIP1, HDLBP, HEATR3, HEATR4, HEATR5A, HEATR5A-DT, HEATR5B, HEBP1, HEBP2,
HECA, HECTD1, HECTD2, HECTD3, HECTD4, HECW1, HECW2, HEG1, HEIH, HELB, HELLS, HELQ, HELZ, HELZ2, HEMK1, HEMK2, HENMT1, HEPACAM2, HEPHL1, HERC1, HERC2P2, HERC3, HERC4, HERC5, HERC6,
HERPUD1, HERPUD2, HERPUD2-AS1, HES1, HES2, HES3, HES4, HES5, HES6, HESX1, HEXA, HEXA-AS1, HEXB, HEXD, HEXIM1, HEXIM2, HEXIM2-AS2, HEY1, HEY2, HEYL, HFE, HGD, HGFAC, HGH1, HGS,
HGSNAT, HHAT, HHATL, HHEX, HHIP, HIBADH, HIBCH, HIC1, HIC2, HID1, HIF1A, HIF1A-AS3, HIF1AN, HIF3A, HIGD1A, HIGD2A, HIGD2B, HIKESHI, HILPDA, HILPDA-AS1, HINFP, HINT1, HINT2, HINT3, HIP1,
HIP1R, HIPK1, HIPK1-AS1, HIPK2, HIPK3, HIRA, HIRIP3, HISLA, HIST1H3B, HIST1H3C, HIVEP1, HIVEP2, HIVEP3, HJURP, HJV, HK1, HK2, HK2-DT, HK3, HLA-A, HLA-B, HLA-C, HLA-DMA, HLA-DMB, HLA-DPA1,
HLA-DPB1, HLA-DRB6, HLA-E, HLA-F, HLA-F-AS1, HLA-K, HLA-V, HLCS, HLCS-AS1, HLF, HLTF, HLX, HM13, HM13-AS1, HM13-IT1, HMBOX1, HMBS, HMCES, HMCN2, HMG20A, HMG20B, HMGA1, HMGA2, HMGA2-AS1, HMGB1,
HMGB2, HMGB3, HMGB3P22, HMGB3P4, HMGCL, HMGCLL1, HMGCR, HMGCS1, HMGCS2, HMGN1, HMGN2, HMGN3, HMGN4, HMGXB3, HMGXB4, HMHB1, HMMR, HMOX1, HMOX2, HMSD, HMX2, HMX3, HNF1A, HNF1A-AS1, HNF4A,
HNF4G, HNMT, HNRNPA0, HNRNPA1, HNRNPA1P42, HNRNPA1P49, HNRNPA2B1, HNRNPA3, HNRNPAB, HNRNPC, HNRNPD, HNRNPDL, HNRNPF, HNRNPH1, HNRNPH2, HNRNPH3, HNRNPK, HNRNPL, HNRNPLL, HNRNPM, HNRNPR, HNRNPRP2, HNRNPU, HNRNPUL1, HNRNPUL2,
HNRNPUL2-BSCL2, HOGA1, HOMER1, HOMER2, HOMER3, HOMEZ, HOOK1, HOOK2, HOOK3, HORMAD1, HORMAD2, HORMAD2-AS1, HOTAIR, HOTAIRM1, HOXA-AS3, HOXA1, HOXA10, HOXA10-HOXA9, HOXA11, HOXA11-AS, HOXA13, HOXA2, HOXA3, HOXA4, HOXA5,
HOXA6, HOXA7, HOXA9, HOXB-AS1, HOXB-AS3, HOXB1, HOXB2, HOXB3, HOXB4, HOXB5, HOXB6, HOXB7, HOXB8, HOXB9, HOXC-AS1, HOXC10, HOXC4, HOXC5, HOXC6, HOXC9, HOXD1, HOXD11, HOXD12, HOXD3, HOXD8,
HOXD9, HP, HP1BP3, HPCA, HPCAL1, HPCAL4, HPD, HPDL, HPF1, HPGD, HPN, HPR, HPRT1, HPS1, HPS3, HPS4, HPS5, HPS6, HPSE, HPX, HR, HRAS, HRC, HRCT1, HRG,
HRH1, HRH2, HRH3, HRK, HROB, HS1BP3, HS2ST1, HS3ST1, HS3ST2, HS3ST3B1, HS3ST5, HS6ST1, HS6ST2, HSBP1, HSBP1L1, HSCB, HSD11B1-AS1, HSD11B1L, HSD11B2, HSD17B1-AS1, HSD17B10, HSD17B11, HSD17B12, HSD17B14, HSD17B2,
HSD17B3-AS1, HSD17B4, HSD17B6, HSD17B7, HSD17B8, HSD3B7, HSD52, HSDL1, HSDL2, HSF1, HSF2, HSF2BP, HSF4, HSH2D, HSP90AA1, HSP90AB1, HSP90B1, HSPA12A, HSPA13, HSPA14, HSPA1A, HSPA1B, HSPA1L, HSPA2, HSPA2-AS1,
HSPA4, HSPA4L, HSPA5, HSPA5-DT, HSPA5P1, HSPA6, HSPA8, HSPA9, HSPB1, HSPB6, HSPB7, HSPB8, HSPB9, HSPBAP1, HSPBAP1P1, HSPBP1, HSPD1, HSPE1, HSPE1-MOB4, HSPE1P22, HSPG2, HSPH1, HTATIP2, HTATSF1, HTD2,
HTR1A, HTR1F, HTR3E, HTR5A, HTR6, HTR7, HTR7P1, HTRA2, HTT, HTT-AS, HUS1, HUS1B, HUWE1, HYAL2, HYAL3, HYAL4, HYCC1, HYCC2, HYI, HYI-AS1, HYKK, HYLS1, HYMAI, HYOU1, HYPK,
IAH1, IARS1, IARS2, IBA57, IBA57-DT, IBTK, ICA1, ICA1L, ICAM1, ICAM2, ICAM3, ICAM4, ICAM4-AS1, ICAM5, ICE1, ICE2, ICMT, ICMT-DT, ID1, ID2, ID2-AS1, ID3, IDE, IDH1, IDH1-AS1,
IDH2, IDH3A, IDH3B, IDH3G, IDI1, IDNK, IDS, IDUA, IER2, IER3, IER3IP1, IER5, IER5L, IFFO1, IFFO2, IFI16, IFI27L1, IFI27L2, IFI30, IFI35, IFI44L, IFI6, IFIH1, IFIT3, IFIT5,
IFITM1, IFITM2, IFNA2, IFNA20P, IFNAR1, IFNAR2, IFNAR2-IL10RB, IFNGR1, IFNGR2, IFNL4P1, IFNLR1, IFRD1, IFRD2, IFT122, IFT140, IFT172, IFT20, IFT22, IFT25, IFT27, IFT38, IFT43, IFT46, IFT52, IFT54,
IFT56, IFT57, IFT70A, IFT70B, IFT74, IFT74-AS1, IFT80, IFT81, IFT88, IFTAP, IGBP1, IGDCC3, IGF1R, IGF2BP1, IGF2BP2, IGF2BP3, IGF2R, IGFALS, IGFBP1, IGFBP2, IGFBP4, IGFBP6, IGFBP7, IGFBP7-AS1, IGFBPL1,
IGFL4, IGFLR1, IGHD3-10, IGHD3-16, IGHD3-22, IGHD3-3, IGHD3-9, IGHEP2, IGHG1, IGHJ2P, IGHJ3, IGHJ4, IGHMBP2, IGHV3-16, IGHV3-35, IGHVII-60-1, IGHVIII-25-1, IGKC, IGKV2D-40, IGLC4, IGLJ4, IGLJ5, IGLL1, IGLL3P, IGLV1-36,
IGLV1-47, IGLV3-7, IGLV3-9, IGLV4-69, IGLV6-57, IGSF10, IGSF11, IGSF23, IGSF3, IGSF5, IHH, IK, IKBIP, IKBKB, IKBKB-DT, IKBKE, IKBKG, IKZF1, IKZF2, IKZF3, IKZF4, IKZF5, IL10, IL10RA, IL10RB,
IL11, IL11RA, IL12A, IL12A-AS1, IL12B, IL12RB1, IL12RB2, IL13, IL13RA1, IL15RA, IL16, IL17B, IL17D, IL17RA, IL17RB, IL17RC, IL17RD, IL17RE, IL18R1, IL19, IL1B, IL1R1, IL1RAP, IL1RAPL1, IL1RN,
IL21R, IL23A, IL26, IL27RA, IL2RB, IL2RG, IL32, IL34, IL3RA, IL40, IL4I1, IL4R, IL5, IL5RA, IL6, IL6R, IL6R-AS1, IL6ST, IL6ST-DT, IL7, IL7R, IL9RP4, ILDR2, ILF2, ILF3,
ILF3-DT, ILK, ILKAP, ILRUN, ILRUN-AS1, IMMP1L, IMMP2L, IMMT, IMP3, IMP3P2, IMP4, IMPA1, IMPA2, IMPACT, IMPDH1, IMPDH2, IMPG1, IMPG2, INA, INAFM1, INAFM2, INAVA, INCA1, INCENP, INF2,
ING1, ING2, ING2-DT, ING3, ING4, ING5, INHA, INHBA, INHBA-AS1, INHBE, INIP, INKA1, INKA2, INKA2-AS1, INO80, INO80B, INO80B-WBP1, INO80C, INO80D, INO80E, INPP1, INPP4A, INPP4B, INPP5A, INPP5B,
INPP5D, INPP5E, INPP5F, INPP5K, INPPL1, INSC, INSIG1, INSIG1-DT, INSIG2, INSM1, INSR, INSRR, INSYN1, INSYN2B, INTS1, INTS10, INTS11, INTS12, INTS13, INTS14, INTS15, INTS2, INTS3, INTS4, INTS5,
INTS6, INTS6-AS1, INTS6L, INTS6L-AS1, INTS6P1, INTS7, INTS8, INTS9, INTU, INVS, IP6K1, IP6K2, IPCEF1, IPMK, IPO11, IPO13, IPO4, IPO5, IPO7, IPO8, IPO9, IPO9-AS1, IPPK, IQANK1, IQCB1,
IQCC, IQCE, IQCH, IQCH-AS1, IQCK, IQCK-AS1, IQCN, IQGAP1, IQGAP2, IQGAP3, IQSEC1, IQSEC2, IQSEC3, IQUB, IRAG1, IRAG1-AS1, IRAG2, IRAK1, IRAK2, IRAK3, IRAK4, IREB2, IRF1, IRF2, IRF2-DT,
IRF2BP1, IRF2BP2, IRF2BPL, IRF3, IRF4, IRF5, IRF6, IRF7, IRF8, IRF9, IRGM, IRGQ, IRS1, IRS2, IRX2, IRX3, IRX4, IRX5, IRX6, ISCA1, ISCA2, ISCU, ISG15, ISG20, ISG20L2,
ISL1, ISL2, ISLR2, ISM1, ISM2, ISOC1, ISOC2, IST1, ISY1, ISY1-RAB43, ISYNA1, ITCH, ITFG1, ITFG2, ITFG2-AS1, ITGA10, ITGA11, ITGA2B, ITGA3, ITGA4, ITGA5, ITGA6, ITGA7, ITGA9, ITGA9-AS1,
ITGAE, ITGAL, ITGAM, ITGAV, ITGAX, ITGB1, ITGB1-DT, ITGB1BP1, ITGB2, ITGB2-AS1, ITGB3, ITGB3BP, ITGB4, ITGB5, ITGB7, ITGB8-AS1, ITIH1, ITIH2, ITIH3, ITIH4, ITIH4-AS1, ITIH6, ITK, ITM2B, ITM2C,
ITPA, ITPK1, ITPKA, ITPKB, ITPKB-IT1, ITPKC, ITPR1, ITPR1-DT, ITPR2, ITPR3, ITPRID2, ITPRIP, ITPRIPL2, ITSN1, ITSN2, IVD, IVNS1ABP, IWS1, IYD, IZUMO2, IZUMO4, JADE1, JADE2, JADE3, JAG1,
JAGN1, JAK1, JAK2, JAK3, JAKMIP1, JAKMIP1-DT, JAKMIP3, JAM3, JAML, JARID2, JARID2-AS1, JAZF1, JDP2, JHY, JKAMP, JMJD1C, JMJD4, JMJD6, JMJD7, JMJD7-PLA2G4B, JMJD8, JMY, JOSD1, JOSD2, JPH2,
JPH3, JPT1, JPT2, JPX, JRK, JRKL, JSRP1, JTB, JTB-DT, JUN, JUNB, JUND, JUP, KAAG1, KALRN, KANK1, KANK1-AS1, KANK2, KANK3, KANK4, KANSL1, KANSL1-AS1, KANSL1L, KANSL2, KANSL3,
KANTR, KARS1, KARS1P2, KASH5, KAT14, KAT2A, KAT2B, KAT5, KAT6A, KAT6B, KAT7, KAT8, KATNA1, KATNAL1, KATNAL2, KATNB1, KATNBL1, KATNIP, KAZALD1, KAZALD1-DT, KAZN, KBTBD11, KBTBD11-AS1, KBTBD11-OT1, KBTBD13,
KBTBD2, KBTBD3, KBTBD4, KBTBD6, KBTBD6-DT, KBTBD7, KBTBD8, KC877392.1, KCMF1, KCNA2, KCNAB1, KCNAB2, KCNB1, KCNB2, KCNC1, KCNC3, KCNC4, KCNC4-DT, KCND3-AS1, KCNE1, KCNF1, KCNG1, KCNG3, KCNH1, KCNH2,
KCNH3, KCNH4, KCNH5, KCNH6, KCNH7, KCNH8, KCNIP1-AS1, KCNIP1-OT1, KCNIP2, KCNIP2-AS1, KCNIP3, KCNIP4, KCNJ11, KCNJ12, KCNJ13, KCNJ15, KCNJ5, KCNJ5-AS1, KCNJ6, KCNK1, KCNK12, KCNK16, KCNK17, KCNK2, KCNK4,
KCNK4-CATSPERZ, KCNK5, KCNK6, KCNK7, KCNMB4, KCNN1, KCNN2, KCNN4, KCNQ1-AS1, KCNQ1OT1, KCNQ2, KCNQ4, KCNQ5, KCNS2, KCNS3, KCNT1, KCNT2, KCP, KCTD1, KCTD10, KCTD11, KCTD12, KCTD13, KCTD14, KCTD15,
KCTD16, KCTD17, KCTD18, KCTD19, KCTD2, KCTD20, KCTD21, KCTD21-AS1, KCTD3, KCTD5, KCTD6, KCTD7, KCTD8, KCTD9, KDELR1, KDELR2, KDELR3, KDM1A, KDM1B, KDM2A, KDM2B, KDM3A, KDM3B, KDM4A, KDM4B,
KDM4C, KDM4D, KDM5A, KDM5B, KDM5C, KDM5D, KDM6A, KDM6B, KDM7A, KDM7A-DT, KDM8, KDSR, KDSR-DT, KEAP1, KEL, KGD4, KHDC1, KHDC1-AS1, KHDC3L, KHDC4, KHDRBS1, KHDRBS3, KHK, KHNYN, KHSRP,
KIAA0040, KIAA0232, KIAA0319, KIAA0319L, KIAA0513, KIAA0586, KIAA0753, KIAA0825, KIAA0930, KIAA1143, KIAA1191, KIAA1217, KIAA1328, KIAA1549, KIAA1586, KIAA1614, KIAA1671, KIAA1755, KIAA1958, KIAA2012, KIAA2013, KICS2, KIDINS220, KIF11, KIF12,
KIF13A, KIF13B, KIF14, KIF15, KIF16B, KIF17, KIF18A, KIF18B, KIF19, KIF1A, KIF1B, KIF1C, KIF20A, KIF20B, KIF21A, KIF21B, KIF22, KIF23, KIF23-AS1, KIF26A, KIF26B, KIF26B-AS1, KIF27, KIF2A, KIF2C,
KIF3A, KIF3B, KIF3C, KIF4A, KIF5B, KIF6, KIF9, KIFAP3, KIFBP, KIFC1, KIFC2, KIFC3, KIN, KIR3DX1, KIRREL2, KIRREL3, KIRREL3-AS3, KISS1R, KIT, KITLG, KIZ, KL, KLB, KLC1, KLC2,
KLC3, KLC4, KLF10, KLF11, KLF13, KLF15, KLF16, KLF2, KLF2-DT, KLF3, KLF4, KLF5, KLF6, KLF7, KLHDC1, KLHDC10, KLHDC2, KLHDC3, KLHDC4, KLHDC7A, KLHDC8A, KLHDC8B, KLHDC9, KLHL11, KLHL12,
KLHL13, KLHL14, KLHL17, KLHL18, KLHL2, KLHL20, KLHL21, KLHL22, KLHL24, KLHL25, KLHL26, KLHL27, KLHL28, KLHL31, KLHL32, KLHL35, KLHL38, KLHL4, KLHL41, KLHL42, KLHL5, KLHL6, KLHL7, KLHL8, KLHL9,
KLK10, KLK13, KLK15, KLK6, KLK8, KLKB1, KLLN, KLRG1, KLRG2, KLRK1-AS1, KMO, KMT2A, KMT2B, KMT2C, KMT2D, KMT2E, KMT5A, KMT5B, KMT5C, KNDC1, KNG1, KNL1, KNOP1, KNSTRN, KNTC1,
KPNA1, KPNA2, KPNA2P1, KPNA3, KPNA4, KPNA5, KPNA6, KPNA7, KPNB1, KPNB1-DT, KPTN, KRABD1, KRABD2, KRABD3, KRABD4, KRABD5, KRAS, KRCC1, KREMEN1, KRI1, KRIT1, KRR1, KRT10, KRT10-AS1, KRT14,
KRT15, KRT18, KRT18P1, KRT18P38, KRT18P42, KRT18P57, KRT18P64, KRT18P67, KRT19, KRT23, KRT40, KRT42P, KRT7, KRT7-AS, KRT72, KRT73-AS1, KRT8, KRT80, KRT8P12, KRT8P39, KRT9, KRTAP10-6, KRTAP10-9, KRTAP12-5P, KRTAP13-3,
KRTAP16-1, KRTAP19-5, KRTAP19-6, KRTAP3-1, KRTAP5-5, KRTAP5-7, KRTAP5-AS1, KRTAP6-3, KRTCAP2, KRTCAP3, KRTDAP, KSR1, KTI12, KTN1, KTN1-AS1, KXD1, KY, KYAT1, KYAT3, L2HGDH, L3HYPDH, L3MBTL1, L3MBTL2, L3MBTL3, LACC1,
LACTB, LACTB2, LACTB2-AS1, LACTBL1, LAD1, LAG3, LAGE3, LAIR1, LAMA2, LAMA3, LAMA5, LAMB1, LAMB2, LAMB3, LAMB4, LAMC1, LAMC3, LAMP1, LAMP2, LAMP3, LAMP5-AS1, LAMTOR1, LAMTOR2, LAMTOR3, LAMTOR4,
LAMTOR5, LAMTOR5-AS1, LANCL1, LANCL2, LAP3, LAPTM4A, LAPTM4B, LAPTM5, LARGE1, LARGE2, LARP1, LARP1B, LARP1BP1, LARP4, LARP4B, LARP4B-DT, LARP6, LARP7, LARP7P1, LARS1, LARS2, LAS1L, LASP1, LAT, LAT2,
LATS1, LATS2, LAX1, LAYN, LBH, LBHD1, LBP, LBR, LBX1, LBX2, LBX2-AS1, LCA5L, LCAT, LCDR, LCE3A, LCEP1, LCIIAR, LCK, LCLAT1, LCMT1, LCMT1-AS1, LCMT1-AS2, LCMT2, LCN10, LCN12,
LCN15, LCN2, LCN6, LCN8, LCOR, LCORL, LCP1, LCP2, LCT-AS1, LDAF1, LDAH, LDB1, LDC1P, LDHA, LDHAL6B, LDHB, LDHBP1, LDHC, LDHD, LDLR, LDLRAD3, LDLRAD4, LDLRAP1, LEAP2, LEF1,
LEF1-AS1, LEFTY1, LEFTY2, LEKR1, LEMD1, LEMD1-DT, LEMD2, LEMD3, LENG1, LENG8, LENG8-AS1, LENG9, LEO1, LEP, LEPR, LEPROT, LEPROTL1, LETM1, LETM2, LETMD1, LETR1, LFNG, LGALS1, LGALS12, LGALS2,
LGALS3, LGALS3BP, LGALS8, LGALS8-AS1, LGALS9, LGALSL, LGI2, LGI4, LGMN, LGR4, LGR5, LGR6, LHCGR, LHFPL2, LHFPL4, LHFPL5, LHFPL6, LHPP, LHX1, LHX2, LHX3, LHX4, LHX6, LIAS, LIAT1,
LIF, LIF-AS2, LIFR, LIFR-AS1, LIG1, LIG3, LIG4, LILRA1, LILRA2, LILRA4, LILRA5, LILRB1, LILRB2, LILRP2, LIM2, LIMA1, LIMCH1, LIMD1, LIMD2, LIME1, LIMK1, LIMK2, LIMS1, LIMS2, LIN28A,
LIN28B, LIN28B-AS1, LIN37, LIN52, LIN54, LIN7A, LIN7B, LIN7C, LIN9, LINC-PINT, LINC00051, LINC00106, LINC00112, LINC00114, LINC00173, LINC00216, LINC00222, LINC00237, LINC00240, LINC00242, LINC00254, LINC00261, LINC00308, LINC00310, LINC00327,
LINC00339, LINC00345, LINC00347, LINC00355, LINC00358, LINC00365, LINC00373, LINC00382, LINC00426, LINC00427, LINC00454, LINC00466, LINC00467, LINC00471, LINC00473, LINC00479, LINC00484, LINC00485, LINC00486, LINC00491, LINC00494, LINC00523, LINC00528, LINC00536, LINC00539,
LINC00550, LINC00562, LINC00567, LINC00570, LINC00574, LINC00602, LINC00606, LINC00607, LINC00612, LINC00616, LINC00620, LINC00629, LINC00640, LINC00642, LINC00648, LINC00652, LINC00662, LINC00667, LINC00680, LINC00682, LINC00687, LINC00703, LINC00710, LINC00838, LINC00845,
LINC00847, LINC00853, LINC00857, LINC00862, LINC00863, LINC00869, LINC00870, LINC00877, LINC00879, LINC00881, LINC00885, LINC00886, LINC00906, LINC00907, LINC00910, LINC00921, LINC00926, LINC00929, LINC00933, LINC00940, LINC00941, LINC00943, LINC00957, LINC00964, LINC00972,
LINC00973, LINC01003, LINC01005, LINC01010, LINC01011, LINC01013, LINC01015, LINC01016, LINC01018, LINC01038, LINC01089, LINC01091, LINC01101, LINC01102, LINC01116, LINC01124, LINC01126, LINC01128, LINC01132, LINC01134, LINC01140, LINC01143, LINC01144, LINC01145, LINC01148,
LINC01149, LINC01152, LINC01159, LINC01194, LINC01201, LINC01206, LINC01210, LINC01215, LINC01252, LINC01258, LINC01264, LINC01270, LINC01271, LINC01273, LINC01275, LINC01276, LINC01278, LINC01280, LINC01285, LINC01291, LINC01293, LINC01300, LINC01307, LINC01315, LINC01322,
LINC01336, LINC01347, LINC01353, LINC01359, LINC01363, LINC01366, LINC01392, LINC01395, LINC01396, LINC01409, LINC01410, LINC01411, LINC01414, LINC01426, LINC01431, LINC01436, LINC01445, LINC01447, LINC01451, LINC01460, LINC01465, LINC01471, LINC01484, LINC01485, LINC01495,
LINC01502, LINC01503, LINC01504, LINC01506, LINC01508, LINC01511, LINC01523, LINC01535, LINC01537, LINC01547, LINC01549, LINC01550, LINC01558, LINC01559, LINC01562, LINC01569, LINC01572, LINC01585, LINC01586, LINC01587, LINC01589, LINC01600, LINC01603, LINC01605, LINC01606,
LINC01607, LINC01613, LINC01619, LINC01623, LINC01625, LINC01629, LINC01634, LINC01635, LINC01639, LINC01641, LINC01643, LINC01664, LINC01671, LINC01679, LINC01686, LINC01687, LINC01692, LINC01703, LINC01728, LINC01738, LINC01739, LINC01757, LINC01767, LINC01770, LINC01775,
LINC01776, LINC01777, LINC01778, LINC01779, LINC01780, LINC01782, LINC01800, LINC01815, LINC01816, LINC01818, LINC01820, LINC01823, LINC01825, LINC01831, LINC01833, LINC01843, LINC01844, LINC01849, LINC01852, LINC01861, LINC01870, LINC01872, LINC01885, LINC01886, LINC01888,
LINC01893, LINC01902, LINC01909, LINC01915, LINC01925, LINC01933, LINC01956, LINC01960, LINC01962, LINC01968, LINC01970, LINC01972, LINC01978, LINC01985, LINC01990, LINC01999, LINC02008, LINC02009, LINC02014, LINC02015, LINC02018, LINC02026, LINC02028, LINC02029, LINC02043,
LINC02068, LINC02069, LINC02074, LINC02090, LINC02093, LINC02097, LINC02101, LINC02102, LINC02125, LINC02130, LINC02139, LINC02140, LINC02166, LINC02168, LINC02172, LINC02175, LINC02193, LINC02199, LINC02200, LINC02202, LINC02218, LINC02226, LINC02236, LINC02243, LINC02259,
LINC02274, LINC02275, LINC02280, LINC02285, LINC02288, LINC02289, LINC02303, LINC02317, LINC02318, LINC02321, LINC02323, LINC02331, LINC02338, LINC02343, LINC02351, LINC02352, LINC02356, LINC02361, LINC02363, LINC02366, LINC02367, LINC02377, LINC02391, LINC02402, LINC02408,
LINC02410, LINC02418, LINC02453, LINC02458, LINC02470, LINC02473, LINC02481, LINC02482, LINC02499, LINC02506, LINC02509, LINC02517, LINC02518, LINC02532, LINC02537, LINC02541, LINC02569, LINC02572, LINC02576, LINC02579, LINC02583, LINC02593, LINC02608, LINC02609, LINC02610,
LINC02611, LINC02614, LINC02615, LINC02620, LINC02623, LINC02643, LINC02674, LINC02683, LINC02684, LINC02685, LINC02706, LINC02709, LINC02722, LINC02724, LINC02730, LINC02735, LINC02739, LINC02746, LINC02747, LINC02754, LINC02756, LINC02757, LINC02762, LINC02763, LINC02764,
LINC02774, LINC02777, LINC02798, LINC02803, LINC02818, LINC02831, LINC02846, LINC02851, LINC02863, LINC02868, LINC02870, LINC02873, LINC02875, LINC02880, LINC02889, LINC02891, LINC02897, LINC02898, LINC02901, LINC02915, LINC02920, LINC02936, LINC02941, LINC02949, LINC02950,
LINC02961, LINC02963, LINC02965, LINC02971, LINC02980, LINC02981, LINC02983, LINC02985, LINC02987, LINC03002, LINC03008, LINC03009, LINC03011, LINC03014, LINC03015, LINC03016, LINC03017, LINC03033, LINC03040, LINC03048, LINC03064, LINC03065, LINC03099, LINC03100, LINC03126,
LINC03143, LINC03146, LINC03234, LINGO1, LINS1, LIPA, LIPC, LIPE, LIPT1, LIPT2, LIPT2-AS1, LITAF, LITAFD, LITATS1, LIX1, LIX1L, LIX1L-AS1, LL0XNC01-250H12.3, LLGL1, LLGL2, LLPH, LLPH-DT, LMAN1, LMAN1L, LMAN2,
LMBR1, LMBR1L, LMBRD1, LMBRD2, LMCD1, LMF1, LMF2, LMLN, LMNA, LMNB1, LMNB1-DT, LMNB2, LMNTD2, LMNTD2-AS1, LMO1, LMO2, LMO3, LMO4, LMO7, LMO7-AS1, LMTK1, LMTK2, LMTK3, LMX1A, LNC-LBCS,
LNC-RHL1, LNCATV, LNCMB2, LNCOC1, LNCTAM34A, LNP1, LNPEP, LNPK, LNX1-AS2, LNX2, LOC100128059, LOC100128210, LOC100128362, LOC100128833, LOC100129422, LOC100129923, LOC100130268, LOC100130357, LOC100130548, LOC100130587, LOC100130612, LOC100131041, LOC100131080, LOC100131496, LOC100131557,
LOC100132834, LOC100132857, LOC100271832, LOC100287243, LOC100287539, LOC100287808, LOC100288123, LOC100288637, LOC100289230, LOC100419293, LOC100419572, LOC100420423, LOC100420658, LOC100420845, LOC100420879, LOC100421173, LOC100421201, LOC100421259, LOC100421658, LOC100422188, LOC100422263, LOC100422398, LOC100422399, LOC100505942, LOC100505985,
LOC100506235, LOC100506405, LOC100507053, LOC100507250, LOC100533631, LOC100533787, LOC100533852, LOC100652758, LOC100652967, LOC100996437, LOC100996660, LOC101059974, LOC101926907, LOC101926948, LOC101926964, LOC101927018, LOC101927259, LOC101927344, LOC101927377, LOC101927413, LOC101927557, LOC101927572, LOC101927588, LOC101927605, LOC101927609,
LOC101927661, LOC101927687, LOC101927702, LOC101927769, LOC101927793, LOC101927822, LOC101927825, LOC101927845, LOC101927879, LOC101927993, LOC101928053, LOC101928107, LOC101928295, LOC101928389, LOC101928401, LOC101928446, LOC101928450, LOC101928499, LOC101928525, LOC101928565, LOC101928782, LOC101928796, LOC101928881, LOC101928924, LOC101928965,
LOC101929073, LOC101929270, LOC101929408, LOC101929457, LOC101929536, LOC101929566, LOC101929609, LOC101929657, LOC101929698, LOC101930028, LOC102546299, LOC102723305, LOC102723324, LOC102723670, LOC102723701, LOC102723834, LOC102723971, LOC102724023, LOC102724159, LOC102724849, LOC102724877, LOC105274304, LOC105369147, LOC105369167, LOC105369187,
LOC105369329, LOC105369728, LOC105369885, LOC105370047, LOC105370103, LOC105370455, LOC105370460, LOC105370489, LOC105370532, LOC105370764, LOC105370777, LOC105370792, LOC105370921, LOC105370941, LOC105370947, LOC105370969, LOC105371062, LOC105371083, LOC105371240, LOC105371430, LOC105371574, LOC105371757, LOC105371762, LOC105371773, LOC105371824,
LOC105371899, LOC105372068, LOC105372143, LOC105372165, LOC105372209, LOC105372253, LOC105372295, LOC105372430, LOC105372441, LOC105372480, LOC105372705, LOC105372710, LOC105372725, LOC105372969, LOC105372971, LOC105372988, LOC105372990, LOC105373346, LOC105373418, LOC105373888, LOC105373974, LOC105374042, LOC105374308, LOC105374328, LOC105374629,
LOC105374655, LOC105374796, LOC105374901, LOC105374971, LOC105374974, LOC105375070, LOC105375303, LOC105375341, LOC105375448, LOC105375483, LOC105375614, LOC105375781, LOC105375903, LOC105375924, LOC105375971, LOC105375992, LOC105376060, LOC105376429, LOC105376588, LOC105376805, LOC105376892, LOC105376944, LOC105377134, LOC105377155, LOC105377203,
LOC105377329, LOC105377543, LOC105377603, LOC105378066, LOC105378289, LOC105378482, LOC105378933, LOC107984195, LOC107984643, LOC107984827, LOC107984851, LOC107984948, LOC107985020, LOC107985532, LOC107985535, LOC107986277, LOC107986400, LOC107986448, LOC107986494, LOC107986951, LOC110467523, LOC112268136, LOC112268270, LOC112268411, LOC115308161,
LOC117779438, LOC122526780, LOC124900192, LOC124900193, LOC124900209, LOC124900217, LOC124900256, LOC124900268, LOC124900275, LOC124900305, LOC124900311, LOC124900322, LOC124900324, LOC124900339, LOC124900369, LOC124900372, LOC124900375, LOC124900380, LOC124900399, LOC124900409, LOC124900414, LOC124900428, LOC124900430, LOC124900431, LOC124900441,
LOC124900457, LOC124900469, LOC124900476, LOC124900533, LOC124900558, LOC124901020, LOC124901355, LOC124901405, LOC124901409, LOC124901449, LOC124901582, LOC124901619, LOC124902013, LOC124902076, LOC124902105, LOC124902108, LOC124902280, LOC124902453, LOC124902629, LOC124902769, LOC124902815, LOC124902828, LOC124902847, LOC124902923, LOC124903031,
LOC124903037, LOC124903387, LOC124903398, LOC124903567, LOC124903629, LOC124903667, LOC124903670, LOC124903750, LOC124903852, LOC124903931, LOC124903956, LOC124904039, LOC124904048, LOC124904072, LOC124904154, LOC124904242, LOC124904411, LOC124904522, LOC124904544, LOC124904553, LOC124904613, LOC124904634, LOC124904642, LOC124904695, LOC124904721,
LOC124904795, LOC124904890, LOC124904917, LOC124905068, LOC124905069, LOC124905119, LOC124905134, LOC124905170, LOC124905258, LOC124905349, LOC124906140, LOC124906145, LOC124906194, LOC124906209, LOC124906712, LOC124906892, LOC124907725, LOC124907890, LOC124907978, LOC124908064, LOC124909376, LOC124909425, LOC127814295, LOC283683, LOC284788,
LOC284798, LOC285804, LOC286177, LOC375196, LOC388282, LOC389199, LOC389602, LOC392787, LOC400622, LOC400627, LOC441179, LOC613206, LOC642474, LOC643381, LOC645967, LOC729654, LOC729732, LOC730098, LOC730668, LOC780529, LOH12CR2, LONP1, LONP2, LONRF1, LONRF3,
LOX, LOXL1, LOXL1-AS1, LOXL2, LOXL3, LPAR1, LPAR2, LPAR3, LPAR6, LPCAT1, LPCAT2, LPCAT3, LPCAT4, LPGAT1, LPGAT1-AS1, LPIN1, LPIN2, LPIN3, LPP, LPP-AS2, LPXN, LRAT, LRATD1, LRATD2, LRBA
